Transcription factor: SPEN (spen family transcriptional repressor)
Species: Homo sapiens
Database: ChEA3 tissue library, lung
Content: genes co-expressed with the factor in samples of this tissue

Co-expressed genes (300):
KMT2D, EP300, ARID1A, PRRC2C, CREBBP, RERE, SRRM2, BPTF, PRRC2B, AFF1, KMT2C, SETD2, KIF1B, WNK1, ASH1L, KMT2A, CHD6, PHF8, TET3, SETD5, NCOA6, CHD2, MED13L, SRCAP, MDN1,
SETBP1, RP11-274B21.1, HECTD4, RALGAPA2, EP400, HIVEP1, MRTFB, DYRK1A, LMTK2, WDFY3, NBPF19, AFDN, MAML1, SP1, PRDM2, ELK4, UBN2, VPS13D, DICER1, BOD1L1, ZNF609, FAM193A, ZCCHC14, TCF20, TRRAP,
ANKRD17, NIPBL, ANKHD1, HUWE1, LRATD1, NUMA1, BRAF, POGZ, PNN, SETD1B, HIVEP2, ZC3H11A, PKD1P6, ITPR3, POM121, PRR14L, SEC16A, SON, DIDO1, PHF2, RP11-206L10.2, MED13, UTRN, MACF1, HELZ,
TUT4, NR2C2, SCAF8, TRIM66, NSD1, BAZ2A, USP24, NBPF12, RBM33, ZNF592, PLEKHG1, RBM25, SMG7, BCOR, MED12, TENT4A, CABIN1, CHD8, NPIPB5, DDI2, KANSL1, PPP1R13B, SIN3A, TMEM131, KIAA1217,
UBE4B, SOS2, MYCBP2, PI4KA, INO80, ARHGAP32, NSD3, MTOR, EPB41, LATS1, HTT, TEP1, SLC22A23, AGO2, GSE1, POM121C, NBPF26, ACIN1, SOS1, NBPF10, UBR3, DLG1, PARP14, MARF1, PATJ,
POU2F1, ATP11B, KIDINS220, MED14, CDK13, SMARCC2, CEP350, DOP1A, MTMR3, ARHGEF11, INO80D, AKAP13, SDK1, ZFC3H1, ZBTB40, PPP4R3A, PCNT, ARHGEF7, CH17-472G23.4, CEP192, CCDC88C, ICE1, ZFYVE26, MAP3K2, RPRD2,
RBM26, ARHGEF5, DOCK9, SMG1, KAT6B, FBXO11, MAML2, WASH5P, CTNND1, PUM2, AKAP9, NBPF14, BRD4, RABGAP1, MYO1D, RBM12B, TULP4, OTUD3, FOXN3, ERC1, MIA3, ANKRD6, RP11-1023L17.1, GTF2I, BRWD3,
NF1, HERC1, KDM2A, SMC5, ZMYM4, OGT, NOTCH1, PER3, KIAA1671, WDR91, NFASC, MLLT6, MECP2, ARHGEF34P, GPATCH8, EPC2, NUFIP2, LRBA, RP11-1212A22.1, ATXN7, HIPK1, MYO6, DDX6, TNRC6C, KMT2B,
AKAP11, OBSCN, FOXJ3, JMJD1C, KTN1, NPIPB4, GOLGB1, AFF4, BAZ2B, CRAMP1, NCOA2, NCOR2, TANC1, PEX1, RNF169, FCHSD2, CELSR1, BAHCC1, RUNX1, SMG1P1, OTUD4, DVL3, SFSWAP, DMTF1, MIDEAS,
ARID1B, CLASP1, MAP3K4, PRR12, PHIP, TANC2, RALGPS1, STRN, PHF3, ATP11A, USP34, PTPRF, HNRNPU, ZZEF1, HP1BP3, SLC7A8, UBXN7, PLXNA2, RP11-488L18.4, BLTP1, TPR, PIK3C2B, RAPGEF1, UBR4, INSR,
SPG11, TMTC2, YLPM1, FHIP1A, CHD7, DDX17, RAPH1, ALMS1, LRRC37A4P, ATAD2B, SENP6, BRPF3, RAPGEF5, NKTR, CCDC93, SYNJ1, SORL1, NRP2, RFX7, CACHD1, ATG2B, HAS3, ZXDC, SIPA1L3, RP11-443I9.1,
MYSM1, HNRNPA3, ATXN1L, GOLGA8A, SYNGAP1, ADGRL1, ZMYM2, MDC1, PKD1P1, ZKSCAN8, PGAP1, ZNF318, PURB, PUM1, TNRC18, SCAF11, RREB1, HNRNPA1P63, ARFGEF1, PIK3C2A, ATXN1, PBRM1, CHMP4BP1, COBLL1, DOCK6
